Transcription factor: NR1I2 (nuclear receptor subfamily 1 group I member 2)
Species: Homo sapiens
Database: ChEA3 tissue library, skin
Content: genes co-expressed with the factor in samples of this tissue

Co-expressed genes (300):
PIGPP3, YRDCP1, RP11-57C19.6, RP11-40H19.1, RP11-235D19.4, GEMIN2P2, CTD-2193P3.1, RP5-905H7.10, GAPDHP33, RP5-1136G2.1, RP3-408N23.4, TPMTP3, AKR1B1P8, BNIP3P42, RP1-138B7.4, RP11-552J9.6, EXTL2P1, TNFRSF13B, RP11-119F19.4, BNIP3P13, HNRNPA3P11, MRPL3P1, TMEM176B, RPSAP65, ZNF587P1,
AC007272.3, SP140, MARS2, RP11-307E17.11, CTD-2503O16.3, MTND5P19, RP11-309L24.4, SNRPEP10, RP11-1166P10.6, RPS6P2, BNIP3P16, TMEM14DP, HMGB1P31, FAM241B, PCDHGB2, AMBP, PIERCE2, ZSCAN20, RP1-309K20.6, SDHDP1, RPL9P25, RP11-33A14.3, RP11-178H8.3, RP11-252I14.1, RP11-64C12.9,
RP11-274B21.4, PFN1P10, ASS1P7, MTHFD2P4, AP1B1P1, SUMO2P10, NAP1L1P2, PCDHGA5, TOMM20L, MTHFD2P6, PSMD7P1, HLA-K, MROH9, C1QTNF4, KRT8P17, KRT8P51, SHISAL2B, TIMP4, RP11-512F24.1, PHB1P7, CTD-2012J19.1, ZNF287, IMPG1, BCAP31P1, AMZ2P2,
RP13-685P2.7, AC016691.2, BDP1P, CSMD2, RP11-334L9.1, RP11-736I10.2, RP11-510I6.2, RP11-302B13.5, VIM2P, ZNF517, NPPA, ZNF629, SPATA2P1, GYG2, PDPN, RPL12P43, HSP90AB4P, FMO6P, BNIP3P10, GHC-210E9.2, KISS1, GLULP3, ANKRD55, RP11-453N18.1, NPM2,
RPS4XP8, IFITM8P, SAXO4, RPL12P44, RP11-136I14.3, JAZF1, ING1, CTD-2158P22.4, STIMATE, HMGB1P29, CTD-2331H12.8, AC097523.3, RP11-638I8.1, TGIF2, NSUN3, LLNLF-176F2.1, EBI3, ITPKA, RP11-51F16.9, RPS2P32, RPL23AP41, RP11-261C10.7, RP11-96C23.11, RAB36, RP11-274B21.12,
TMEM150C, EXTL2, CTD-2207O23.12, CHRNA5, GLT8D2, NSUN7, PABPC1P3, UBQLN4, GAPDHP45, LRFN1, CLCN5, ZNF616, KLHL7, CTD-2620I22.2, GPR135, KCNK17, NANP, RP1-102E24.9, RP11-3L10.3, RPSAP40, RPL31P50, BEND3P3, CTB-152G17.4, PHB1P3, CPSF3,
RP4-570O12.2, LUC7L, BMS1P11, GAPDHP41, BBS4, SCAMP5, GRM4, UPK3BP1, NMRK2, EPB41L5, DYNLT2, CTA-85E5.6, KBTBD6, ADH5P2, TRMT6, DHODH, BX255923.2, CCDC160, ABCB7, SNRPN, H2AZP4, KRT8P26, TUB, RP11-160C18.2, KCNQ3,
NQO2, SLC2A3, SLC25A5P4, PP2D1, RP11-112N19.1, PCSK1, FOCAD, GULP1, GABRB3, OVCH1, ZNF226, TCF7L1, VRTN, SYT6, PRDM14, UTP18, NKAIN1, GAPDHP15, SLC29A2, BMS1P12, JPH3, CRIPTO, GS1-124K5.10, SALL4, TMEM37,
ALDOC, KDM1A, RAB17, KIF1A, RPL7P54, LIN28B, CAMKV, VASH2, GPR32, CENPVL1, RP11-141O19.1, FOXL2NB, LIN28A, CCDC28A-AS1, BTNL8, TCEAL5, ADH5, MMP24, TAFA4, JPH4, RP3-467N11.2, PDYN, USP44, APELA, ATP1A2,
CRYGEP, SLC2A14, OAZ2, HCN4, ATP5F1BP1, CCDC7, PHC1, UNC5D, C13orf42, SMIM24, RP11-5P22.1, ZIC3, TRIM71, SCN4A, ZSCAN10, B3GNT7, SLC22A17, ZDHHC19, ZDHHC22, DPPA4, ZNF215, RIMS4, MFHAS1, PRSS45P, PPP1R15B,
ADD2, PODXL, SYBU, KLHDC7A, GAPDHP19, AASS, SLC7A3, FSIP1, KLKP1, IGSF21, RPL21P134, LYRM1, PHC1P1, RP1-302G2.5, CNMD, UNC13A, MRPL42, ORC2, ASMT, FZD5, RPL29P2, GRID2, NR6A1, OTX2, YBX2,
FTLP17, AGAP10P, PDZD4, CCDC92B, GAL3ST3, KDELR3, DNMT3B, CACNA1I, SEPHS1, BEND4, TERF1, DGKK, SLC66A3, PROKR1, KLKB1, CCDC138, ZFP42, CABP1, CECR2, GTF2IRD1, LEO1, CLDN6, EEF1GP2, RP11-90P5.1, DONSON
